Organism: Homo sapiens
Source: Enrichr library Rummagene transcription factors
Set type: gene sets mined from supplementary tables of open-access papers
Resource: https://rummagene.com/

Genes (64):
- ACTB (actin beta)
- AKR1B1 (aldo-keto reductase family 1 member B)
- ANKHD1 (ankyrin repeat and KH domain containing 1)
- ANKHD1-EIF4EBP3 (ANKHD1-EIF4EBP3 readthrough)
- AP4E1 (adaptor related protein complex 4 subunit epsilon 1)
- ARAP3 (ArfGAP with RhoGAP domain, ankyrin repeat and PH domain 3)
- ARHGEF1 (Rho guanine nucleotide exchange factor 1)
- BRF1 (BRF1 general transcription factor IIIB subunit)
- CAPZA2 (capping actin protein of muscle Z-line subunit alpha 2)
- CARMIL2 (capping protein regulator and myosin 1 linker 2)
- CHD9 (chromodomain helicase DNA binding protein 9)
- CNN2 (calponin 2)
- COIL (coilin)
- COPB2 (coat protein complex I subunit beta 2)
- CYRIB (CYFIP related Rac1 interactor B)
- DUS3L (dihydrouridine synthase 3 like)
- EIF2S1 (eukaryotic translation initiation factor 2 subunit alpha)
- FLNB (filamin B)
- GNAI2 (G protein subunit alpha i2)
- GNAI3 (G protein subunit alpha i3)
- GTF3C2 (general transcription factor IIIC subunit 2)
- HDDC3 (HD domain containing 3)
- HECTD3 (HECT domain E3 ubiquitin protein ligase 3)
- HUWE1 (HECT, UBA and WWE domain containing E3 ubiquitin protein ligase 1)
- ING1 (inhibitor of growth family member 1)
- ITGB2 (integrin subunit beta 2)
- KDM3A (lysine demethylase 3A)
- LSS (lanosterol synthase)
- MAVS (mitochondrial antiviral signaling protein)
- NBAS (NBAS subunit of NRZ tethering complex)
- NEK9 (NIMA related kinase 9)
- NFKB2 (nuclear factor kappa B subunit 2)
- NLRP3 (NLR family pyrin domain containing 3)
- POLM (DNA polymerase mu)
- POLR3E (RNA polymerase III subunit E)
- PRKCI (protein kinase C iota)
- PRKCZ (protein kinase C zeta)
- PTPRC (protein tyrosine phosphatase receptor type C)
- QSER1 (glutamine and serine rich 1)
- RAB5C (RAB5C, member RAS oncogene family)
- RASSF4 (Ras association domain family member 4)
- RB1CC1 (RB1 inducible coiled-coil 1)
- RBBP5 (RB binding protein 5, histone lysine methyltransferase complex subunit)
- RIPOR2 (RHO family interacting cell polarization regulator 2)
- RMI1 (RecQ mediated genome instability 1)
- SEC24C (SEC24 homolog C, COPII component)
- SKIL (SKI like proto-oncogene)
- SLA (Src like adaptor)
- SMG7 (SMG7 nonsense mediated mRNA decay factor)
- SRSF9 (serine and arginine rich splicing factor 9)
- ZNF117 (zinc finger protein 117)
- ZNF490 (zinc finger protein 490)
- ZNF595 (zinc finger protein 595)
- ZNF609 (zinc finger protein 609)
- ZNF646 (zinc finger protein 646)
- ZNF708 (zinc finger protein 708)
- ZNF716 (zinc finger protein 716)
- ZNF718 (zinc finger protein 718)
- ZNF726 (zinc finger protein 726)
- ZNF728 (zinc finger protein 728)
- ZNF732 (zinc finger protein 732)
- ZNF90 (zinc finger protein 90)
- ZRSR2 (zinc finger CCCH-type, RNA binding motif and serine/arginine rich 2)
- ZRSR2P1 (ZRSR2 pseudogene 1)

Gene list: PMC7614775-EMS178742-supplement-Proteomics Table 1.pdf-230-AHR AHR
Study: PMC7614775
